Organism: Caenorhabditis elegans
Source: WormBase phenotype annotations

Genes whose perturbation gives this phenotype (1):
- clk-6: (allele) WBPaper00036073

Further genes annotated to more specific terms (35):
- argn-1 (Arginase)
- atp-3 (Oligomycin sensitivity conferral protein)
- C29E6.8 (ncRNA)
- coq-1 (All trans-polyprenyl-diphosphate synthase PDSS1)
- cox-5B (COX5B-domain-containing protein)
- cyc-1 (Cytochrome c domain-containing protein)
- daf-16 (Forkhead box protein O)
- daf-2 (Insulin-like receptor subunit beta;Protein kinase domain-containing protein;receptor protein-tyrosine kinase)
- drp-1 (Dynamin-1-like protein drp-1)
- dys-1 (Dystrophin;Dystrophin-1)
- F26E4.14 (ncRNA)
- F48E8.3 (fumarate reductase (NADH))
- fbxl-3 (Putative RNA-binding protein EEED8.10)
- frh-1 (Frataxin, mitochondrial)
- hsp-6 (Heat shock protein hsp-6)
- ints-6 (VWFA domain-containing protein)
- isp-1 (Cytochrome b-c1 complex subunit Rieske, mitochondrial)
- mev-1 (Succinate dehydrogenase cytochrome b560 subunit, mitochondrial)
- mir-124 (ncRNA)
- nuo-6 (NADH dehydrogenase)
- phb-1 (Mitochondrial prohibitin complex protein 1)
- phb-2 (Mitochondrial prohibitin complex protein 2)
- pink-1 (Serine/threonine-protein kinase pink-1, mitochondrial)
- prmt-1 (Protein arginine N-methyltransferase 1)
- rol-6 (Cuticle collagen rol-6)
- sdha-2 (Succinate dehydrogenase)
- sdhb-1 (Succinate dehydrogenase)
- sdhd-1 (Putative succinate dehydrogenase)
- sin-3 (Paired amphipathic helix protein sin-3)
- T02H6.11 (Cytochrome b-c1 complex subunit 7)
- T14B4.19 (Tantalus domain-containing protein)
- trpa-1 (Ion transport domain-containing protein;Transient receptor potential cation channel subfamily A member 1 homolog)
- ucp-4 (UnCoupling Protein (mitochondrial substrate carrier))
- utp-20 (DRIM domain-containing protein)
- wrn-1 (ATP-dependent helicase wrn-1)

Phenotype: ATP levels variant
Animals exhibit variations in the cellular levels of Adenosine-5'-triphosphate (ATP), compared to control. ATP is a nucleotide that plays a versatile role in cell biology.
Identifier: WBPhenotype:0001574
Parent terms: is a organism metabolism processing variant
Child terms with annotated genes: ATP levels reduced (33); ATP levels increased (5)
